# post-transcriptional regulation of gene expression

Organism: Aspergillus nidulans FGSC A4
Source: Gene Ontology annotations
Aspect: biological process
Evidence codes: IBA biological aspect of ancestor

Any process that modulates the frequency, rate or extent of gene expression after the production of an RNA transcript.

Genes annotated directly: involved in, IBA (5):
- ANIA_00592 (putative RNA binding protein MSSP-2)
- ANIA_04285 (Pumilio-family RNA binding repeat-containing protein)
- ANIA_06713 (DUF890 domain protein)
- ANIA_10071 (uncharacterized protein)
- pab1 (polyadenylate-binding protein fabM)

Further genes annotated to more specific terms (74):
- AN3055
- ANIA_00167 (translation initiation factor eIF2B subunit alpha)
- ANIA_00505 (putative nonsense-mediated mRNA decay protein Upf3)
- ANIA_00625 (rRNA (cytosine-C5-)-methyltransferase RCM1)
- ANIA_00767 (putative small nuclear ribonucleoprotein (LSM7))
- ANIA_00974 (uncharacterized protein)
- ANIA_01013 (ribosomal 60S subunit protein L5)
- ANIA_01288 (La domain family)
- ANIA_01344 (translation initiation factor eIF2B subunit beta)
- ANIA_01445 (protein-histidine N-methyltransferase)
- ANIA_01521 (DNA-directed RNA polymerase II subunit RPB7)
- ANIA_02080 (translation termination factor GTPase eRF3)
- ANIA_02294 (Elongator subunit ELP3)
- ANIA_02751 (protein pat1)
- ANIA_03413 (40S ribosomal protein uS5)
- ANIA_03669 (CCR4-NOT core subunit CAF40)
- ANIA_03919 (mRNA-binding protein NAB2)
- ANIA_04015 (Eukaryotic translation initiation factor eIF-5A)
- ANIA_04085 (protein phosphatase 2A structural subunit TPD3)
- ANIA_04125 (RidA family protein)
- ANIA_04315 (putative AAA family ATPase GCN20)
- ANIA_04546 (KH domain-containing protein)
- ANIA_04585 (uncharacterized protein)
- ANIA_04875 (RMD1 family protein)
- ANIA_04965 (CCR4-NOT core subunit CDC39)
- ANIA_05111 (putative zinc knuckle domain protein (Byr3))
- ANIA_05898 (CCR4-NOT core subunit CDC36)
- ANIA_06067 (translation initiation factor eIF5)
- ANIA_06228 (uncharacterized protein)
- ANIA_06587 (mRNA-binding protein PUF3)
- ANIA_06599 (post-initiation translation factor DPC29)
- ANIA_06651 (putative mRNA-nucleus export ATPase (Elf1))
- ANIA_06695 (protein nmdA)
- ANIA_06843 (mitochondrial 54S ribosomal protein YmL6)
- ANIA_06864 (translation initiation factor eIF2B subunit delta)
- ANIA_07298 (endonuclease/exonuclease/phosphatase family protein)
- ANIA_07321 (protein hriA)
- ANIA_07450 (putative mitochondrial respiratory complex I chaperone (Cia84))
- ANIA_07474 (putative RNA binding protein Jsn1)
- ANIA_07492 (putative mRNA decapping hydrolase)
- ANIA_07554 (oxidative DNA demethylase)
- ANIA_07628 (CCR4-NOT core DEDD family RNase subunit POP2)
- ANIA_07746 (protein dcp1)
- ANIA_07748 (protein cutA)
- ANIA_08173 (IMPACT family protein)
- ANIA_08225 (mitochondrial 54S ribosomal protein MRPL1)
- ANIA_09123 (RidA family protein)
- ANIA_09338 (RidA family protein)
- ANIA_09469 (mitochondrial 54S ribosomal protein YmL23)
- ANIA_10010 (decapping enzyme complex catalytic subunit DCP2)
- ANIA_10164 (nuclear and cytoplasmic polyadenylated RNA-binding protein pub1)
- ANIA_10173 (uncharacterized protein)
- ANIA_10228 (CCR4-NOT core ubiquitin-protein ligase subunit MOT2)
- ANIA_10459 (translation initiation factor eIF2B catalytic subunit epsilon)
- ANIA_10551 (Elongator subunit IKI3)
- ANIA_10719 (U4/U6-U5 snRNP complex subunit LSM6)
- ANIA_10734 (putative translational activator)
- atp25
- ccr4
- cpcB (guanine nucleotide-binding protein subunit beta)
- cpcC (serine/threonine-protein kinase gcn2)
- ded1
- dhh1 (DExD/H-box ATP-dependent RNA helicase DHH1)
- gisB (putative zinc knuckle nucleic acid binding protein)
- guf1
- hcr1
- LSM4
- pan2
- pan3
- rmt2 (protein-arginine N5-methyltransferase)
- rpl16a (ribosomal 60S subunit protein L16)
- skpA (SCF ubiquitin ligase subunit skpA)
- ssdA (mRNA-binding translational repressor SSD1)
- vts1

Identifier: GO:0010608
Synonyms: posttranscriptional regulation of gene expression
Parent terms: is a regulation of gene expression
Child terms with annotated genes: regulation of translation (49); regulation of RNA stability (29)
